# cholesterol transport

Organism: Danio rerio
Source: Gene Ontology annotations
Aspect: biological process
Evidence codes: IBA biological aspect of ancestor; IEA electronic annotation; IMP mutant phenotype; ISS sequence or structural similarity

The directed movement of cholesterol, cholest-5-en-3-beta-ol, into, out of or within a cell, or between cells, by means of some agent such as a transporter or pore.

Genes annotated directly (8):
- abcd1 (ATP binding cassette subfamily D member 1): acts upstream of or within, IMP PMID:25860611
- apoa1a (apolipoprotein A1a): acts upstream of or within, ISS
- apoba (apolipoprotein Ba): acts upstream of or within, ISS | involved in, IBA
- apobb.1 (apolipoprotein Bb, tandem duplicate 1): involved in, IBA
- apobb.2 (apolipoprotein Bb, tandem duplicate 2): involved in, IBA
- npc1 (Niemann-Pick disease, type C1): acts upstream of or within, IMP PMID:25860611 | involved in, IEA
- npc1l1 (NPC1-like 1): involved in, IEA
- stard3 (StAR related lipid transfer domain containing 3): involved in, ISS; IBA

Further genes annotated to more specific terms (15):
- abca5 (ATP binding cassette subfamily A member 5)
- abca7 (ATP binding cassette subfamily A member 7)
- abcg4a (ATP binding cassette subfamily G member 4a)
- apoa1b (apolipoprotein A1b)
- apoeb (apolipoprotein Eb)
- ldlra (low density lipoprotein receptor a)
- npc2.1 (NPC intracellular cholesterol transporter 2, tandem duplicate 1)
- nus1 (NUS1 dehydrodolichyl diphosphate synthase subunit)
- relch (RAB11 binding and LisH domain, coiled-coil and HEAT repeat containing)
- scarb1 (scavenger receptor class B, member 1)
- soat1 (sterol O-acyltransferase 1)
- stab2 (stabilin 2)
- star (steroidogenic acute regulatory protein)
- stard4 (StAR related lipid transfer domain containing 4)
- zgc:162608 (zgc:162608)

Identifier: GO:0030301
Parent terms: is a sterol transport
Child terms with annotated genes: intracellular cholesterol transport (7); cholesterol efflux (9); reverse cholesterol transport (1); cholesterol import (1)
